Organism: Homo sapiens
Source: Enrichr library ENCODE TF ChIP-seq 2015
Set type: target genes near binding peaks of a transcription factor in ChIP experiments
Resource: http://genome.ucsc.edu/ENCODE/downloads.html

Genes (2000):
AAAS, AAMDC, AAMP, AAR2, AARS2, AARSD1, ABCA17P, ABCB7, ABHD10, ABHD13, ABHD17B, ABHD2, ACAD10, ACAD11, ACADM, ACAT1, ACBD3, ACBD5, ACSF3, ACSM5, ACTR5, ADAMTS6, ADAT2, ADCY7, ADCYAP1,
ADGRG6, ADGRV1, ADK, ADPGK, ADPRM, ADRB2, AGBL1, AGFG2, AGO3, AGPAT1, AHCY, AIMP2, AIRIM, AK9, AKAP4, ALAD, ALDH6A1, ALG10B, ALG1L2, ALG5, ALG9, ALKBH1, ALKBH2, ALKBH3, ALKBH5,
ALKBH6, ALS2, ALYREF, AMACR, AMD1, AMDHD2, AMH, AMPD3, ANAPC1, ANGEL2, ANKHD1, ANKHD1-EIF4EBP3, ANKMY2, ANKRD13C, ANO6, ANTKMT, ANXA7, AOPEP, AOX1, AP1B1, AP3M1, AP4M1, AP5M1, AP5Z1, APC,
APEH, APEX1, APEX2, APOOL, APTX, AQP6, ARB2A, ARF3, ARFGEF2, ARFIP2, ARFRP1, ARHGAP24, ARHGAP35, ARHGEF18, ARID4A, ARL1, ARL13B, ARL14EP, ARL6IP6, ARL8B, ARMC5, ARMC7, ARPC1A, ASB6, ASCC3,
ASF1A, ASH2L, ASPRV1, ATAD3B, ATAD5, ATF2, ATG16L1, ATG3, ATG4A, ATG4B, ATM, ATOSB, ATP13A1, ATP1A2, ATP5F1C, ATP5F1D, ATP5IF1, ATP5ME, ATP6AP1, ATP6V0D1, ATP6V0E1, ATP6V1H, ATP9B, ATPAF2, ATR,
AVL9, AVPR1B, AWAT1, B2M, B4GALT4, B4GALT6, BAK1, BANF1, BANP, BBOX1, BBS12, BBS7, BCAP29, BCCIP, BCL2L13, BCL2L2, BCL2L2-PABPN1, BCLAF3, BET1, BMS1P4, BOD1, BOD1L1, BPIFB4, BPNT1, BRAP,
BRCA1, BRD8, BRD9, BRF2, BRIP1, BRIX1, BRK1, BRMS1, BSDC1, BTBD9, BTG1, BUD13, BUD23, BUD31, C11ORF48, C12orf60, C15orf40, C17orf75, C17orf78, C19orf47, C19orf53, C1orf35, C1orf74, C1orf94, C1QTNF7,
C1S, C21orf91, C22orf23, C22orf39, C2CD4B, C2orf42, C4BPB, C6orf120, C6orf52, C6orf89, C8orf34, C9orf57, CA14, CA5BP1, CACHD1, CACNG6, CACYBP, CAD, CALCOCO1, CALD1, CALM2, CALR3, CALU, CAMKMT, CAP1,
CAPSL, CAPZA1, CARD10, CARD8-AS1, CASKIN1, CATIP, CAVIN1, CBLB, CBR1, CBR4, CCAR1, CCAR2, CCDC117, CCDC13, CCDC134, CCDC142, CCDC150, CCDC152, CCDC157, CCDC169, CCDC169-SOHLH2, CCDC17, CCDC174, CCDC28A, CCDC40,
CCDC57, CCDC70, CCDC77, CCL8, CCNB1IP1, CCNL2, CCNP, CCR2, CCR8, CCT7, CCT8, CD109, CD1E, CD22, CD2AP, CD2BP2, CD300A, CD300LB, CD320, CD3E, CD79B, CD84, CDC16, CDC26, CDC37,
CDCA8, CDH10, CDH7, CDHR2, CDK1, CDK10, CDK11A, CDK11B, CDK12, CDK2AP2, CDK5, CDK5RAP3, CDKN2A-AS1, CEBPZ, CECR2, CELA2A, CENPF, CENPL, CENPM, CENPP, CENPW, CEP135, CEP152, CEP192, CEP41,
CEP89, CERS5, CES2, CES3, CFAP119, CFAP161, CFAP20, CFAP298, CFAP43, CFAP65, CFAP97D1, CFL1P1, CGGBP1, CHCHD1, CHD9, CHEK2, CHERP, CHL1, CHMP4A, CHPF2, CHST6, CIAO3, CIAPIN1, CIBAR1-DT, CIC,
CIROZ, CIRSR, CISD1, CIT, CKAP5, CKLF, CKLF-CMTM1, CKS2, CLCF1, CLCN3, CLCN7, CLEC11A, CLINT1, CLLU1, CLMP, CLN5, CLNS1A, CLP1, CLTA, CNBP, CNEP1R1, CNGA3, CNIH1, CNIH4, CNOT4,
CNTNAP1, COA1, COA5, COCH, COG7, COG8, COIL, COL4A5, COMMD1, COMMD10, COMMD7, COPG1, COPS2, COPS3, COPS9, COQ10B, COQ3, COQ5, COQ9, COX11, COX15, COX18, COX5B, COX6C, COX7C,
COX8A, CPE, CPN1, CPSF4, CRADD, CRCP, CREBRF, CREG1, CRELD1, CRIPT, CRIPTO3, CRLS1, CS, CSAG1, CSTB, CSTF2T, CSTF3, CTC1, CTNNBL1, CTNND1, CTSD, CTSS, CTXN2, CUEDC2, CUL2,
CWC22, CWC25, CWC27, CWF19L2, CXCL5, CXCL8, CXCL9, CYB561D1, CYB5B, CYB5D2, CYP4V2, CYP51A1, CYSLTR1, CYTH2, DAD1, DAPP1, DARS2, DBNL, DBP, DCAF10, DCAF15, DCAF6, DCAF8, DCC, DCDC1,
DCLRE1B, DCP2, DCPH1, DCTN3, DCTN4, DCUN1D5, DDIAS, DDIT3, DDOST, DDX19B, DDX21, DDX41, DDX55, DEF6, DEPDC1B, DGLUCY, DHPS, DHX33, DHX37, DHX57, DIDO1, DLEC1, DLEU1, DMBT1, DNA2,
DNAAF2, DNAAF5, DNAH5, DNAH6, DNAJA3, DNAJB1, DNAJB11, DNAJC16, DNAJC17, DNAJC18, DNAJC19, DNAJC24, DNAJC30, DNTTIP1, DOC2GP, DOCK11, DPH2, DPH3, DPH5, DPH7, DPM3, DPY30, DR1, DRAM2, DRC3,
DSC3, DSN1, DTL, DTWD1, DUS1L, DUS2, DUS4L, DUSP11, DUSP12, DUT, DYM, DYNC2H1, DYNC2I2, DYNLT1, DYNLT2B, E2F6, EAF1, EAPP, EARS2, EBP, ECD, ECH1, ECHDC2, ECSIT, EDC3,
EDC4, EDEM3, EDF1, EEF1AKMT2, EEF1B2, EEFSEC, EFCAB10, EFHD1, EID2B, EIF1AD, EIF1AY, EIF2B1, EIF2B4, EIF2S3, EIF3A, EIF3F, EIF3G, EIF4G3, EIF4H, EIF5A, EIPR1, ELAC2, ELF1, ELOC, ELP1,
ELP2, ELP4, EMC1, EMC6, EMC9, ENO3, EPCIP-AS1, EPRS1, EPX, ERAL1, ERCC3, ERCC5, ERCC8, ERGIC3, ERI2, ERMARD, ERP29, ERV3-1, ESCO2, ESF1, ESPL1, ESYT1, ETF1, ETFA, ETFRF1,
EXD2, EXD3, EXO1, EXOC5, EXOG, EXOSC6, EXOSC9, FAF1, FAF2, FAHD2A, FAM114A2, FAM149B1, FAM151B, FAM161A, FAM169BP, FAM174A, FAM180B, FAM201A, FAM216A, FAM229B, FAM86FP, FAM8A1, FAN1, FANCF, FANCG,
FARSB, FASTK, FASTKD5, FAU, FBF1, FBXL18, FBXO16, FBXO3, FBXW11, FBXW9, FCER1G, FEM1A, FEN1, FER1L6, FGF19, FGFR1OP2, FIBIN, FIBP, FIG4, FIGN, FKBP2, FKBP5, FLJ30679, FLJ41484, FLJ46257,
FLRT2, FLYWCH1, FNTA, FOXB1, FOXB2, FOXN3-AS2, FOXRED1, FRA10AC1, FRG1, FSAF1, FUBP3, FURIN, FUS, G6PC2, GABRG2, GAL3ST4, GALNTL6, GANC, GAPVD1, GARIN1B, GATAD1, GATD3, GBA1, GBP4, GBP7,
GCAT, GCN1, GDAP2, GEMIN2, GEMIN4, GEMIN5, GEMIN6, GEMIN7, GET1, GFM1, GFM2, GHRHR, GIN1, GINS3, GIT2, GJA3, GLIPR1L1, GLMP, GLOD4, GLT8D1, GLYCTK, GMPPB, GNA14, GNAS, GNB1L,
GNG8, GNPAT, GOLGA4, GON4L, GOSR2, GOT1, GOT1L1, GOT2, GPALPP1, GPATCH2L, GPATCH4, GPBP1, GPHRB, GPR142, GPR171, GPRASP3, GPRIN2, GPS2, GPT2, GRAMD1B, GRB2, GRIN3A, GRIP1, GRIPAP1, GRN,
GRPEL1, GRPEL2, GRXCR1, GTF2E1, GTF3C1, GTPBP8, GUCY1B2, GVINP1, GXYLT1, H1-10, H1-10-AS1, H2AC11, H2AC16, H2BC10, H2BC4, H2BC8, H3C1, H4C2, H4C5, HADH, HAL, HASPIN, HAUS7, HBBP1, HCFC1,
HDGF, HEATR1, HEATR5A, HEATR5B, HECW2, HELQ, HELZ, HEMK1, HEXIM1, HIKESHI, HILPDA, HINT1, HIPK1, HIVEP2, HJURP, HLA-DPB2, HMBOX1, HMG20A, HMGXB4, HNRNPAB, HNRNPH3, HPD, HPF1, HPS4, HS3ST5,
HSCB, HSD17B13, HSD17B4, HSD3B2, HSF2BP, HSPA5, HSPBAP1, HSPE1, HSPE1-MOB4, HSPH1, HTR1E, HTT, HUS1, IARS1, ICE1, ICE2, IDI2-AS1, IER5L, IFI16, IFNA2, IFT172, IFT38, IFT43, IFT46, IFT56,
IFT80, IFTAP, IK, IKZF2, IL18, IL37, IL5RA, IMMT, INCENP, ING4, INKA2, INO80B, INO80B-WBP1, INO80C, INPP5B, INSYN1, INTS1, INTS12, INTS13, INTS5, INTU, IPO4, IPO7, IQCC, IQCJ,
IQCJ-SCHIP1, IQCK, IREB2, ISY1, ISY1-RAB43, ITGB8, JPT1, JRK, JTB, KAT8, KBTBD3, KBTBD6, KBTBD7, KCTD20, KDELR1, KDM5A, KHDC4, KIAA0319L, KIAA0408, KIAA0586, KIAA0825, KIAA1143, KICS2, KIF15, KIF18B,
KIF20A, KIF20B, KIF22, KIF2C, KIF4A, KIF5B, KIF7, KIF9-AS1, KIN, KLC1, KLHDC8A, KLHL12, KLRB1, KPNB1, KPTN, KRABD4, KRT40, KRT8, KRTAP19-3, KRTAP8-1, KTI12, KYAT1, LAMA2, LAMP1, LAPTM4A,
LARP1, LBR, LDAH, LDHAL6B, LEMD3, LENG1, LENG9, LEPR, LETMD1, LGALS13, LGI4, LIG4, LINC00161, LINC00184, LINC00347, LINC00471, LINC00488, LINC00515, LINC00596, LINC00652, LINC02716, LINC02880, LINS1, LIPA, LIPM,
LMNA, LMNB1, LMTK2, LOC100128164, LOC100128398, LOC100129250, LOC100129518, LOC100129794, LOC100129858, LOC100130451, LOC100130894, LOC100130987, LOC100131060, LOC100131067, LOC100132356, LOC100144597, LOC100270804, LOC100272217, LOC100287177, LOC100287559, LOC100287718, LOC100287765, LOC100288069, LOC100505648, LOC100505681,
LOC100505687, LOC100505715, LOC100506046, LOC100506195, LOC100506207, LOC100506233, LOC100506649, LOC100506655, LOC100506713, LOC100506779, LOC100506804, LOC100507217, LOC100507346, LOC100507373, LOC100507410, LOC100507421, LOC100507462, LOC100507557, LOC100507589, LOC113230, LOC148709, LOC200726, LOC254100, LOC254128, LOC283299,
LOC283553, LOC284215, LOC285084, LOC285768, LOC388276, LOC390940, LOC401397, LOC401463, LOC401980, LOC402160, LOC440117, LOC440288, LOC574538, LOC643723, LOC643770, LOC644248, LOC645513, LOC647979, LOC678655, LOC728024, LOC728558, LOC728752, LOC728819, LOC729852, LOC81691,
LOC92249, LONRF3, LPAR6, LRBA, LRCH3, LRIG2, LRRC40, LRRC59, LRRC8A, LRRC8B, LSM10, LSM7, LTN1, LUC7L, LYPD6, LYPLAL1, LYSMD3, LZTFL1, M6PR, MAD2L1, MAEA, MAGEA12, MAN1B1, MAOA, MAP1LC3B,
MAP1S, MAP2K7, MAP3K4, MARCHF5, MARCHF7, MARCHF8, MAU2, MBOAT7, MBTPS2, MCCC1, MCF2L2, MCHR1, MCM2, MCM8, MCOLN1, MDC1, MDM2, MDM4, MDN1, MEA1, MECR, MED10, MED16, MED18, MED23,
MED28, MED8, MEOX1, METTL18, METTL26, METTL2A, METTL2B, METTL4, METTL6, MFAP1, MFAP3, MFN1, MFSD1, MGAT2, MIGA1, MIPEP, MIR106A, MIR1181, MIR1204, MIR1243, MIR1260B, MIR1286, MIR1323, MIR134, MIR135A2,
MIR1468, MIR21, MIR211, MIR29A, MIR3130-2, MIR3157, MIR3178, MIR323A, MIR330, MIR33A, MIR3676, MIR3690, MIR376A1, MIR3928, MIR3978, MIR4453HG, MIR4472-1, MIR4473, MIR4519, MIR4524A, MIR4638, MIR4685, MIR4697, MIR4729, MIR4732,
MIR4764, MIR4776-1, MIR519C, MIR525, MIR526A2, MIR569, MIR600, MIR611, MIR621, MIR93, MIR933, MIS18BP1, MISO1, MITD1, MIX23, MKRN2, MLF2, MLH3, MLX, MMAB, MMP9, MOCS3, MOGS, MOK, MON1B,
MON2, MORC3, MORN2, MOSPD2, MPI, MPLKIP, MPP4, MPZL3, MRAP, MRE11, MRFAP1, MRFAP1L1, MRI1, MRM2, MRM3, MRPL18, MRPL19, MRPL24, MRPL30, MRPL37, MRPL40, MRPL43, MRPL47, MRPL48, MRPL49,
MRPS11, MRPS16, MRPS17, MRPS18A, MRPS18C, MRPS2, MRPS23, MRPS25, MRPS27, MRPS33, MRPS7, MRS2, MSANTD2, MSANTD4, MSMO1, MT1B, MTAP, MTERF4, MTF1, MTFR2, MTG2, MTMR14, MTOR, MTRES1, MTRR,
MVD, MYBBP1A, MYC, MYH1, MYL11, MYL12B, MYO19, MYO5C, N4BP2L2, NAA20, NAF1, NAGK, NALF2, NAP1L4, NARS2, NAT10, NAT9, NAV2, NBAS, NBEA, NBL1, NBN, NBR1, NBR2, NCAPD3,
NCEH1, NCF2, NCLN, NCR1, NDC80, NDST4, NDUFA13, NDUFA2, NDUFA3, NDUFA9, NDUFAB1, NDUFAF1, NDUFB11, NDUFB8, NDUFS1, NEB, NEK9, NEMF, NEMP1, NFS1, NGRN, NHLRC3, NKAP, NKAPP1, NKIRAS1,
NKIRAS2, NLRP9, NMD3, NMNAT1, NOA1, NOC3L, NOC4L, NOL7, NOM1, NOP10, NOP16, NOP53, NOP58, NOP9, NOPCHAP1, NPLOC4, NPPB, NR1D1, NR1H2, NRAP, NRDC, NSA2, NSDHL, NSL1, NSMCE1,
NSMCE2, NSRP1, NSUN5, NSUN6, NTHL1, NTRK2, NUBP2, NUDCD1, NUDT1, NUDT13, NUDT16L1, NUDT16L2P, NUDT21, NUDT5, NUFIP1, NUFIP2, NUP107, NUP133, NUP43, NUP50, NUP85, NUSAP1, NXPE2, OARD1, OFD1,
OGDH, OIP5, OPA1, OR1L4, OR1N1, OR2K2, OR4D2, OR5K4, OR8K1, OR9G1, OR9G9, ORAI3, ORC1, OSBPL10, OSCP1, OSGEP, OTUD7B, P4HA1, P4HTM, PAAF1, PADI3, PAIP2, PAK4, PAN2, PANK4,
PAQR5, PARP10, PARP2, PARPBP, PART1, PAX9, PBXIP1, PCDHAC1, PCDHB9, PCDHGA2, PCDHGB1, PCDHGC3, PCIF1, PCNA-AS1, PCNX4, PCOLCE2, PCSK9, PCYT1A, PDCD2L, PDCD6, PDCD7, PDZD11, PES1, PEX10, PEX12,
PEX3, PEX39, PFDN1, PGLS, PGS1, PHB1, PHB2, PHF23, PHF5A, PI4KB, PIAS4, PICK1, PIGB, PIGF, PIGQ, PIGZ, PIKFYVE, PINX1, PIP5K1A, PIP5K1B, PIPOX, PITHD1, PKDREJ, PKN2, PLAA,
PLCD4, PLEKHA8P1, PLEKHB1, PLIN4, PLPBP, PMM2, PMPCB, PMS1, POLR1C, POLR1E, POLR2E, POLR2F, POLR2G, POLR2J, POLR2J4, POLR2K, POLR2M, POLR3H, POM121C, POMP, POMT1, POP5, PPARGC1B, PPCDC, PPCS,
PPEF1, PPFIBP1, PPIL3, PPIL4, PPM1A, PPP1R14D, PPP1R7, PPP2CA, PPP4R3A, PPWD1, PRCP, PRDX2, PRDX3, PRDX6, PREPL, PRG3, PRH1-PRR4, PRKACB, PRKY, PRMT7, PRMT9, PROM1, PRORP, PROX1, PRP4K,
PRPF38A, PRPF38B, PRPF4, PRSS16, PSAP, PSMA2, PSMA5, PSMC5, PSMD1, PSMD10, PSMD12, PSMD14, PSMD3, PSMD6, PSMD9, PSME3IP1, PTCD1, PTCD2, PTH2R, PTK2B, PTP4A1, PTPDC1, PTPN11, PTRHD1, PURPL,
PUS7L, PWP1, PWWP2A, PXDNL, PXT1, PYCR2, PYDC2, PYGL, PYGO2, QARS, QSOX2, QTGAL, QTRT2, R3HCC1, R3HCC1L, RAB11FIP1, RAB14, RAB18, RAB19, RAB21, RAB5IF, RABAC1, RABGEF1, RABGGTB, RAD51AP1,
RAD54L, RAF1, RAG2, RALGAPA1, RALGAPB, RAMAC, RANBP2, RANGAP1, RAP2C, RASA1, RASAL2, RASSF4, RASSF6, RAVER1, RBBP5, RBM10, RBM22, RBM25, RBM26-AS1, RBM28, RBM45, RBM48, RBM6, RCC1, RCHY1,
RECQL, REEP1, REG1CP, RERE, RETREG2, REXO1, REXO4, RFC1, RFPL1S, RFT1, RFWD3, RFXANK, RGS1, RGS5, RHBG, RHOH, RHOV, RILPL2, RINL, RIOK1, RMND1, RMP64, RNASE2, RNASE4, RNASEH1,
RNASEH2C, RNASEK, RNASEK-C17orf49, RNASEL, RND3, RNF111, RNF123, RNF138, RNF185, RNF31, RNFT2, RNMT, RNU12, RNU6ATAC, ROCK1P1, RPA2, RPF2, RPGR, RPL11, RPL13A, RPL13AP5, RPL14, RPL19, RPL28, RPL29,
RPL31, RPL32P3, RPL36A, RPL36A-HNRNPH2, RPL36AL, RPL37, RPL7L1, RPP14, RPP38, RPRD1A, RPRD1B, RPS15, RPS15A, RPS2, RPS20, RPS3, RPS4X, RPS5, RPS6KA6, RPS7, RPS8, RPSA, RRP1, RRP12, RRP1B,
RRP7A, RRP7BP, RRP8, RSAD2, RSL1D1, RSL24D1, RSPH3, RSRP1, RTCB, RTL10, RTRAF, RTTN, RUFY1, RUNDC1, RUSF1, RWDD1, S100A9, S1PR1, SAA3P, SAMD12, SAMD15, SAP30BP, SARS2, SART1, SART3,
SASS6, SBDS, SBDSP1, SCAF11, SCAND3, SCARNA2, SCG3, SCNM1, SCO1, SCRN2, SCRN3, SCYL3, SDAD1, SDCCAG8, SDF2, SDHAF1, SDHD, SEC14L1, SEC22A, SEC22B, SEC23A, SEC61G, SEC62, SECISBP2, SECISBP2L,
SEPTIN12, SEPTIN7, SEPTIN7P2, SERF2-C15ORF63, SERINC1, SERINC3, SERP1, SERPINA1, SERPINA5, SETD4, SETD6, SF3B1, SFI1, SH2D3A, SHCBP1, SHF, SHMT2, SINHCAF, SIRT6, SLC16A13, SLC25A16, SLC25A24, SLC25A3, SLC25A36, SLC25A37,
SLC25A46, SLC25A48, SLC25A51, SLC26A2, SLC26A6, SLC27A2, SLC2A5, SLC2A6, SLC30A6, SLC30A9, SLC33A1, SLC35A1, SLC35A2, SLC35A4, SLC35B1, SLC35E3, SLC35F5, SLC35F6, SLC37A4, SLC39A13, SLC39A2, SLC39A9, SLC4A9, SLC7A3, SLC7A6OS,
SLC9B1, SLCO5A1, SLF1, SLIRP, SMAD5, SMARCAD1, SMARCC1, SMG5, SMG7-AS1, SMIM13, SMIM15, SMIM26, SMIM3, SMTN, SMYD5, SNAPC5, SNF8, SNHG11, SNHG20, SNHG3, SNORA4, SNORA44, SNORA48, SNORA70B, SNORA7A,
SNORA84, SNORD18A, SNORD1C, SNORD50A, SNORD58B, SNORD68, SNORD99, SNRNP27, SNRNP35, SNRNP40, SNRPB, SNRPB2, SNRPF, SNRPG, SNU13, SNX16, SNX17, SNX21, SNX32, SNX5, SOX4, SPAG8, SPATA17, SPATA2, SPATA33,
SPATA7, SPATC1, SPC24, SPC25, SPCS2, SPEF1, SPEF2, SPG7, SPIC, SPIN2B, SPINK5, SPINT4, SPMIP9, SPPL2B, SPRED1, SPRED3, SPRR4, SPRY4, SRBD1, SRCAP, SRFBP1, SRP54, SRP68, SRP72, SRRD,
SRRM2, SRRM4, SRSF1, SRSF11, SRSF4, SSU72, ST13, ST20, ST7-AS1, ST7L, STAG3L4, STAM, STAR, STK11IP, STK16, STX10, STX4, STXBP4, STYXL1, SULT1C4, SUMO4, SUOX, SUPT5H, SUPV3L1, SWSAP1,
SYAP1, SYF2, SYNJ2, SYS1, SYS1-DBNDD2, SZT2, TACO1, TADA3, TAF11, TAF13, TAF1A, TAF2, TAF3, TAF5, TAFA3, TAMM41, TARS1, TARS2, TATDN3, TBC1D13, TBC1D14, TBC1D19, TBC1D7, TBL3, TBXT,
TCEAL1, TCEAL7, TCERG1, TCP11L1, TEDC1, TEPSIN, TERF1, TET1, TEX9, TFCP2, TGFA, TGS1, THADA, THAP10, THAP2, THAP6, THAP7, THEM4, THNSL1, THOC1, THOC2, THOC6, THSD1P1, THSD7A, THUMPD3,
THYN1, TIGAR, TIMM10, TIMM10B, TIMM44, TLCD1, TM4SF20, TM9SF2, TMA7, TMCO1, TMCO2, TMED10, TMED4, TMED6, TMED9, TMEM106C, TMEM115, TMEM116, TMEM128, TMEM131, TMEM143, TMEM14C, TMEM150B, TMEM161A, TMEM167B,
TMEM17, TMEM179B, TMEM184C, TMEM192, TMEM203, TMEM244, TMEM258, TMEM267, TMEM35A, TMEM43, TMEM69, TMEM70, TMEM79, TMEM91, TMPO, TMPRSS5, TMTC3, TMUB1, TMX2, TMX2-CTNND1, TNPO2, TNS2, TOE1, TOGARAM1, TOMM7,
TOPBP1, TOPORS, TOX4, TP53, TPCN1, TPGS1, TPRKB, TPT1, TRAPPC10, TRAPPC2B, TRAPPC4, TRAPPC8, TRIM21, TRIM37, TRIM59, TRIP13, TRMT10C, TRMT44, TRMT5, TRMT6, TRPA1, TSEN15, TSEN34, TSHZ1, TSLIG3A,
TSLIG3C, TSPAN4, TTC14, TTC21A, TTC31, TTC32, TTK, TTLL7, TTN, TUBGCP6, TULP3, TUSC3, TWNK, TXLNG, TXNDC9, TXNL1, TYW3, TYW5, U2AF2, UBALD1, UBB, UBE2C, UBE2I, UBE2L6, UBE2T,
UBE2V1, UBE2V2, UBE3A, UBL5, UBOX5, UBR2, UBR7, UBXN1, UEVLD, UFL1, UGT1A9, UNC50, UPP1, UQCC5, UQCR10, UQCRFS1, UQCRQ, URB1-DT, USE1, USF1, USP11, USP30, USP32, USP38, USPL1,
UTP14A, UTP15, UTP3, UTP6, VAMP4, VBP1, VCPIP1, VIPAS39, VNN2, VPS18, VPS4B, VPS53, VPS72, VPS8, VRTN, VTA1, VTI1A, VWA5A, VWA8, WARS2, WASHC2A, WASHC2C, WASHC5, WBP11, WBP4,
WDR27, WDR3, WDR31, WDR37, WDR4, WDR48, WDR55, WDR5B, WDR62, WDR7, WDR70, WDR90, WDR91, WFDC12, WFDC3, XAB2, XRCC1, XRCC2, XRCC6, YAE1, YBEY, YEATS4, YIPF3, YIPF4, YJU2,
YTHDC1, YTHDC2, ZACN, ZBED8, ZBED8L, ZBTB17, ZBTB18, ZBTB5, ZBTB8B, ZC2HC1C, ZC3H13, ZC3H18, ZC3H6, ZC3HAV1L, ZC3HC1, ZCCHC7, ZCCHC9, ZDHHC15, ZDHHC6, ZFAND1, ZFAND2A, ZFC3H1, ZFP14, ZFP41, ZIC3,
ZKSCAN1, ZKSCAN4, ZKSCAN8, ZMPSTE24, ZNF101, ZNF133, ZNF138, ZNF14, ZNF174, ZNF181, ZNF204P, ZNF213, ZNF215, ZNF219, ZNF222, ZNF230, ZNF251, ZNF253, ZNF263, ZNF280C, ZNF3, ZNF329, ZNF335, ZNF34, ZNF35,
ZNF350, ZNF385C, ZNF385D, ZNF410, ZNF416, ZNF417, ZNF418, ZNF426, ZNF449, ZNF451, ZNF461, ZNF473, ZNF474, ZNF483, ZNF490, ZNF493, ZNF500, ZNF501, ZNF502, ZNF510, ZNF518A, ZNF526, ZNF530, ZNF542P, ZNF543,
ZNF546, ZNF547, ZNF552, ZNF561, ZNF568, ZNF573, ZNF574, ZNF575, ZNF577, ZNF582, ZNF586, ZNF593, ZNF594, ZNF599, ZNF607, ZNF613, ZNF614, ZNF620, ZNF622, ZNF629, ZNF677, ZNF689, ZNF69, ZNF708, ZNF724,
ZNF737, ZNF767P, ZNF77, ZNF770, ZNF771, ZNF772, ZNF775, ZNF778, ZNF780B, ZNF786, ZNF788P, ZNF791, ZNF815P, ZNF829, ZNF839, ZNF846, ZNF860, ZNF876P, ZNHIT3, ZNRD2, ZSCAN23, ZSCAN25, ZSCAN31, ZSCAN9, ZZZ3

Set: KDM5A H1-hESC hg19
